Organism: Homo sapiens
Source: ChEA3 tissue library, retina
Content: genes co-expressed with the factor in samples of this tissue

Co-expressed genes (300):
LIPG, FAM13A, ADSS1, STK24, CAPN3, NPFFR1, RAB27A, IL13RA2, LPCAT3, TTLL4, LEPROTL1, APLN, TNFRSF14, KCNQ4, PLD5, GSTA1, BEST1, PLA1A, TSKU, EPB41L4B, CRYL1, NMRK2, ADTRP, LRAT, XXBAC-B444P24.10,
MOCS1, C14orf180, ST3GAL4, CSF1R, SERPINF1, TYRP1, SDC2, TRIM63, PLIN4, SOX10, CLCN2, LINC03040, CDH19, TEX2, EPHX3, BCO1, PHKA1, FAHD2CP, SLC33A1, ACER1, ERMN, LRRC20, BMP7, PPFIBP2, VILL,
DENND1C, RAB38, SLC39A12, PRKCQ, SLC45A2, VGLL4, STIM1, CLYBL, SCARB1, TGDS, PIR, TMEM86A, TMEM139, CYB5R2, KLHDC8B, ZNF511-PRAP1, MFRP, DUSP4, CDHR5, HPN, FGFR2, ALDH9A1, HNF4A, TMEM125, LHFPL6,
ST6GALNAC2, HSD17B4, SLC13A3, CDK18, CCDC160, ENPP2, PPP2R5A, NANOS1, MITF, H6PD, HDDC2, NUDT7, HPS3, SERPINE3, SLC4A4, CPT2, DAAM2, MISO1, CCDC159, PMS2P9, SYT17, PTK2B, SEMA4A, ABCB9, ENTPD8,
BMP8B, RBM43, NCCRP1, PRMT6, TMBIM4, NOAZFP, RNF103, GULP1, RENBP, KATNA1, UNC13D, RNF13, SLC9B2, PPP1R13B, SERPINF2, TOR1AIP1, SOSTDC1, SSR2, TMEM51, RTKN, FLVCR2, ABHD4, SMIM19, AHCYL2, BTC,
SLC46A1, DESI2, TMEM135, SELENBP1, CSTB, HADHA, OCA2, DHRS3, SLC2A12, MRPS33, SLC2A1, ZBED3, STK24P1, UPK3A, ARHGEF37, OR7E29P, PRDM16, ITPKB, MAN2A1, MIOXP1, PIP4P2, TPRN, BTN2A2, LCN12, CHPT1,
HIBADH, PRR5, RAB11FIP1, AC007325.2, LARGE2, BDH2, CLTRN, RBM47, GJB1, SPG21, TYR, SLC29A4, CPZ, KLHL21, MGST2, RPRM, FAM178B, PLCD1, KCNJ8, TPD52L1, TMEM98, ASAH1, CD79B, GNA14, ADRA2C,
TMEM64, RNLS, IMMP2L, SERPINA1, MYRIP, PRSS33, SGK1, USE1, AQP11, SLC22A8, DAND5, C8orf88, EEIG1, ACAT1, CRB3, SLC19A1, UMAD1, ABCA2, COX7C, ACOX2, ATRAID, CTNNAL1, RDH11, MIA2, PPARGC1A,
TMEM205, PTH, DLK2, PRODH, MRPS18A, PSMC1P1, LMBRD1, FTH1P7, SLC16A8, NSFL1C, REEP5, AC005682.6, HACD1, TRPM3, GSX2, GGA2, FAM53B, GPR143, RBM46, SNTB1, CYP27A1, SNTA1, KCNQ1, TFEB, FBP2,
ACY1, TMEM109, RFTN1, NTNG1, TMEM268, COL8A2, TMEM255A, GPS2P1, STRIP2, CNBD1, YIPF7, FAM174B, RNF135, CYP39A1, SLC25A30, FOLR1, PRAP1, KLK11, PLTP, WDSUB1, CYP2W1, LRRC1, TRPV4, CDH3, PTGDS,
FAM151A, GMPR2, SOWAHB, PEX12, TNFAIP8, GRAMD4, NPC2, SLC24A5, SYTL3, TRIQK, IFTAP, MYLIP, NHERF1, CRPPA, ACSL1, CPVL, TMEM179B, RLN2, PIGO, APOC1, VTI1B, GLB1L, ADAD2, IL34, GCA,
GPR78, ABHD14B, PGR, PLAAT3, GCLC, RASSF8, HOGA1, HACL2, HADHB, KRTCAP3, RP11-326A19.5, FAM110C, SFRP5, SLC4A2, TREX1, TOM1, FGFR3, GOLPH3L, TCEA1P3, COL20A1, AKT2, RTP4, OSBPL1A, ASPG, MFAP3L

Transcription factor: RORC (RAR related orphan receptor C)
